Organism: Homo sapiens
Source: Gene Ontology annotations
Aspect: biological process
Evidence codes: IBA biological aspect of ancestor; IEA electronic annotation; ISS sequence or structural similarity; TAS traceable author statement

Genes annotated directly (6):
- PLCL1 (phospholipase C like 1 (inactive)): involved in, IBA
- PNOC (prepronociceptin): involved in, IEA
- SYN3 (synapsin III): involved in, TAS PMID:15217342
- PLCL2 (phospholipase C like 2): involved in, IEA; IBA
- DRD2 (dopamine receptor D2): involved in, ISS
- KCNK2 (potassium two pore domain channel subfamily K member 2): involved in, ISS

Genes annotated directly: involved in, ISS; IEA (6):
- BAIAP3 (BAI1 associated protein 3)
- SLC38A1 (solute carrier family 38 member 1)
- NPAS4 (neuronal PAS domain protein 4)
- USP46 (ubiquitin specific peptidase 46)
- CLN3 (CLN3 lysosomal/endosomal transmembrane protein, battenin)
- CNTNAP4 (contactin associated protein family member 4)

Further genes annotated to more specific terms (23):
CNR2 GABRB3 STXBP1 NALCN NLGN2 TACR1 TAC1 GABRG2 ADORA1 NLGN1 KIF5B GABRB2 GABRB1 NPY5R ZDHHC12 GABRA4 MDGA1 ZDHHC3 CRHR1 HAP1 NRXN1 NPS ADRA1A

GO term: regulation of synaptic transmission, GABAergic
Any process that modulates the frequency, rate or extent of GABAergic synaptic transmission, the process of communication from a neuron to another neuron across a synapse using the neurotransmitter gamma-aminobutyric acid (GABA).
Identifier: GO:0032228
Parent terms: is a modulation of chemical synaptic transmission
Regulates: regulates synaptic transmission, GABAergic
Child terms with annotated genes: negative regulation of synaptic transmission, GABAergic (10); positive regulation of synaptic transmission, GABAergic (13)
